GO term: glutamate metabolic process
Species: Homo sapiens
Database: Gene Ontology annotations
Description: The chemical reactions and pathways involving glutamate, the anion of 2-aminopentanedioic acid.
Identifier: GO:0006536
Synonyms: glutamate metabolism; glutamic acid metabolic process; glutamic acid metabolism
Parent terms: is a amino acid metabolic process; is a dicarboxylic acid metabolic process
Child terms with annotated genes: L-glutamate catabolic process (10); GABA shunt (5); L-glutamate biosynthetic process (6)
Aspect: biological process
Evidence codes: IBA biological aspect of ancestor; IDA direct assay; IEA electronic annotation; IMP mutant phenotype; ISS sequence or structural similarity

Genes annotated directly (12):
- ALDH18A1 (aldehyde dehydrogenase 18 family member A1): involved in, IMP PMID:11092761; IEA
- ALDH5A1 (aldehyde dehydrogenase 5 family member A1): involved in, ISS
- BLOC1S6 (biogenesis of lysosomal organelles complex 1 subunit 6): involved in, IEA
- DGLUCY (D-glutamate cyclase): involved in, ISS; IBA; IEA
- GCLC (glutamate-cysteine ligase catalytic subunit): involved in, IDA PMID:12663448; IDA PMID:9841880
- GCLM (glutamate-cysteine ligase modifier subunit): involved in, IDA PMID:9841880; IDA PMID:9895302
- GGT1 (gamma-glutamyltransferase 1): involved in, IDA PMID:21447318; IDA PMID:24047895
- GLUD2 (glutamate dehydrogenase 2): involved in, IDA PMID:8207021
- GOT1 (glutamic-oxaloacetic transaminase 1): involved in, ISS
- GOT2 (glutamic-oxaloacetic transaminase 2): involved in, ISS
- NAGS (N-acetylglutamate synthase): involved in, IBA
- TAT (tyrosine aminotransferase): involved in, IDA PMID:7999802; IEA

Further genes annotated to more specific terms (14):
ABAT, ALDH1A1, FOLH1, FOLH1B, GAD1, GAD2, GLS, GLUD1, GLUL, OAT, PYCR1, PYCR2, RIMKLA, RIMKLB
